# LINC00866

Organism: Homo sapiens
Source: Enrichr library lncHUB lncRNA Co-Expression
Set type: genes whose expression correlates most with the named gene across public RNA-seq samples
Resource: https://amp.pharm.mssm.edu/lnchub/

Genes (100):
- BCL2L15 (BCL2 like 15)
- ADAP1 (ArfGAP with dual PH domains 1)
- CNNM1 (cyclin and CBS domain divalent metal cation transport mediator 1)
- MPG (N-methylpurine DNA glycosylase)
- ACOT7 (acyl-CoA thioesterase 7)
- MNX1 (motor neuron and pancreas homeobox 1)
- MFSD12 (major facilitator superfamily domain containing 12)
- FAM89A (family with sequence similarity 89 member A)
- ITPR3 (inositol 1,4,5-trisphosphate receptor type 3)
- DNTTIP1 (deoxynucleotidyltransferase terminal interacting protein 1)
- SPRYD7 (SPRY domain containing 7)
- MC1R (melanocortin 1 receptor)
- ZDHHC9 (zDHHC palmitoyltransferase 9)
- C2CD4D (C2 calcium dependent domain containing 4D)
- EPCAM (epithelial cell adhesion molecule)
- AVPI1 (arginine vasopressin induced 1)
- PMEL (premelanosome protein)
- CTNNB1 (catenin beta 1)
- ACSL5 (acyl-CoA synthetase long chain family member 5)
- SLC52A2 (solute carrier family 52 member 2)
- ZFYVE27 (zinc finger FYVE-type containing 27)
- BFAR (bifunctional apoptosis regulator)
- B3GNT3 (UDP-GlcNAc:betaGal beta-1,3-N-acetylglucosaminyltransferase 3)
- SEZ6L2 (seizure related 6 homolog like 2)
- SLC68A1 (solute carrier family 68 member 1)
- MANEAL (mannosidase endo-alpha like)
- SPACA3 (sperm acrosome associated 3)
- MAPK13 (mitogen-activated protein kinase 13)
- PARM1 (prostate androgen-regulated mucin-like protein 1)
- GNG4 (G protein subunit gamma 4)
- AP1S1 (adaptor related protein complex 1 subunit sigma 1)
- MGAT5 (alpha-1,6-mannosylglycoprotein 6-beta-N-acetylglucosaminyltransferase)
- GALE (UDP-galactose-4-epimerase)
- QPCT (glutaminyl-peptide cyclotransferase)
- CDX2 (caudal type homeobox 2)
- GPR153 (G protein-coupled receptor 153)
- LYPD2 (LY6/PLAUR domain containing 2)
- CKLF-CMTM1 (CKLF-CMTM1 readthrough)
- TMEM198 (transmembrane protein 198)
- VAT1 (vesicle amine transport 1)
- CEP170B (centrosomal protein 170B)
- USP27X (ubiquitin specific peptidase 27 X-linked)
- SPINK4 (serine peptidase inhibitor Kazal type 4)
- L1CAM (L1 cell adhesion molecule)
- COX19 (cytochrome c oxidase assembly factor COX19)
- MELTF (melanotransferrin)
- WFDC10B (WAP four-disulfide core domain 10B)
- SPIRE2 (spire type actin nucleation factor 2)
- GALNT12 (polypeptide N-acetylgalactosaminyltransferase 12)
- XKR7 (XK related 7)
- MYO1D (myosin ID)
- CCL24 (C-C motif chemokine ligand 24)
- PLOD3 (procollagen-lysine,2-oxoglutarate 5-dioxygenase 3)
- MAD2L1BP (MAD2L1 binding protein)
- XKRX (XK related X-linked)
- PHLDA2 (pleckstrin homology like domain family A member 2)
- KDELR3 (KDEL endoplasmic reticulum protein retention receptor 3)
- ST6GALNAC1 (ST6 N-acetylgalactosaminide alpha-2,6-sialyltransferase 1)
- BEAN1 (brain expressed associated with NEDD4 1)
- WIPI1 (WD repeat domain, phosphoinositide interacting 1)
- EPHA10 (EPH receptor A10)
- ASCL2 (achaete-scute family bHLH transcription factor 2)
- NPM2 (nucleophosmin/nucleoplasmin 2)
- TEKTIP1 (tektin bundle interacting protein 1)
- CAPN10 (calpain 10)
- TRPV2 (transient receptor potential cation channel subfamily V member 2)
- GTF2IRD1 (GTF2I repeat domain containing 1)
- SLC9A5 (solute carrier family 9 member A5)
- DNASE1L1 (deoxyribonuclease 1 like 1)
- SFXN3 (sideroflexin 3)
- STXBP1 (syntaxin binding protein 1)
- MFSD6 (major facilitator superfamily domain containing 6)
- AGPAT2 (1-acylglycerol-3-phosphate O-acyltransferase 2)
- GORASP2 (golgi reassembly stacking protein 2)
- RPH3AL (rabphilin 3A like (without C2 domains))
- LGALS3 (galectin 3)
- ASPHD1 (aspartate beta-hydroxylase domain containing 1)
- MUC13 (mucin 13, cell surface associated)
- EPS8L3 (EPS8 signaling adaptor L3)
- R3HDML (R3H domain containing like)
- RPP25 (ribonuclease P/MRP subunit p25)
- ATP1A1 (ATPase Na+/K+ transporting subunit alpha 1)
- ARPC1B (actin related protein 2/3 complex subunit 1B)
- UQCC2 (ubiquinol-cytochrome c reductase complex assembly factor 2)
- GPR35 (G protein-coupled receptor 35)
- KRTAP5-1 (keratin associated protein 5-1)
- AGAP3 (ArfGAP with GTPase domain, ankyrin repeat and PH domain 3)
- OTULINL (OTU deubiquitinase with linear linkage specificity like)
- FARP2 (FERM, ARH/RhoGEF and pleckstrin domain protein 2)
- SCG5 (secretogranin V)
- SACK1E (scaffolding CK1 anchoring protein E)
- SNX8 (sorting nexin 8)
- ABLIM2 (actin binding LIM protein family member 2)
- SHF (Src homology 2 domain containing F)
- GOLGA7B (golgin A7 family member B)
- B3GNT7 (UDP-GlcNAc:betaGal beta-1,3-N-acetylglucosaminyltransferase 7)
- ANKS6 (ankyrin repeat and sterile alpha motif domain containing 6)
- APOBEC1 (apolipoprotein B mRNA editing enzyme catalytic subunit 1)
- HPS1 (HPS1 biogenesis of lysosomal organelles complex 3 subunit 1)
- CD55 (CD55 molecule (Cromer blood group))
